Transcription factor: ZBED5 (zinc finger BED-type containing 5)
Species: Homo sapiens
Database: TransmiR v3, ChIP-seq

Level 1: binding at a predicted promoter (13):
hsa-mir-12136 hsa-mir-129-2 hsa-mir-1302-10 hsa-mir-1302-3 hsa-mir-153-1 hsa-mir-3938 hsa-mir-4525 hsa-mir-4793 hsa-mir-670 hsa-mir-6787 hsa-mir-6859-2 hsa-mir-7-3 hsa-mir-7106

Level 2: binding at a promoter supported by high-throughput data (7):
hsa-mir-576, hsa-mir-3942, hsa-mir-4707, hsa-mir-4485, hsa-mir-1302-4, hsa-mir-6859-3, hsa-mir-4295
